Organism: Rattus norvegicus
Source: Alliance of Genome Resources disease annotations
Evidence codes: IEA electronic annotation

Associated genes (1):
- Il23r (interleukin 23 receptor): implicated via orthology, IEA based on IL23R (Hsa)

Disease: inflammatory bowel disease 17
An inflammatory bowel disease that has material basis in variation in the IL23R gene on chromosome 1p31.3.
Identifier: DOID:0110883
Synonyms: IBD17
Parent terms: is a monogenic disease; is a inflammatory bowel disease
